# beta-aspartyl-peptidase activity

Organism: Arabidopsis thaliana
Source: Gene Ontology annotations
Aspect: molecular function
Evidence codes: IEA electronic annotation

Catalysis of the cleavage of a beta-linked aspartic residue from the N-terminus of a polypeptide.

Genes annotated directly (3):
- ASPGA1 (N-terminal nucleophile aminohydrolases (Ntn hydrolases) superfamily protein): enables, IEA
- ASPGB1 (N-terminal nucleophile aminohydrolases (Ntn hydrolases) superfamily protein): enables, IEA
- AT5G61540 (N-terminal nucleophile aminohydrolases (Ntn hydrolases) superfamily protein): enables, IEA

Identifier: GO:0008798
Parent terms: is a omega peptidase activity; is a threonine-type peptidase activity
